transcription-coupled nucleotide-excision repair
Dictyostelium discoideum, Gene Ontology annotations

The nucleotide-excision repair process that carries out preferential repair of DNA lesions on the actively transcribed strand of the DNA duplex. In addition, the transcription-coupled nucleotide-excision repair pathway is required for the recognition and repair of a small subset of lesions that are not recognized by the global genome nucleotide excision repair pathway.

Identifier: GO:0006283
Synonyms: TC-NER; transcription-coupled NER; transcription-coupled repair
Parent terms: is a nucleotide-excision repair
Aspect: biological process
Evidence codes: IBA biological aspect of ancestor; IEA electronic annotation; ISS sequence or structural similarity

Genes annotated directly (3):
- ercc6 (CHR group protein): involved in, IBA
- ercc8 (DNA excision repair protein 8): acts upstream of or within, ISS | involved in, IEA; IBA
- rpb9 (RNA polymerase II core subunit): involved in, IBA
